Organism: Mus musculus
Source: MSigDB 2026.2.Mm, Mammalian Phenotype Ontology

Members (7):
- Wdhd1 (WD repeat and HMG-box DNA binding protein 1)
- Xpa (xeroderma pigmentosum, complementation group A)
- Smug1 (single-strand selective monofunctional uracil DNA glycosylase)
- E2f1 (E2F transcription factor 1)
- Gadd45a (growth arrest and DNA-damage-inducible 45 alpha)
- Poll (polymerase (DNA directed), lambda)
- Polb (polymerase (DNA directed), beta)

Gene list: MP_IMPAIRED_BASE_EXCISION_REPAIR
decrease or impairment in the process whereby an altered base is removed by a DNA glycosylase enzyme, followed by excision of the resulting sugar phosphate; the small gap left in the DNA helix is filled in by the sequential action of DNA polymerase and DNA ligase
Exact source: MP:0014762
